# choriocarcinoma cell

Organism: Homo sapiens
Source: TISSUES (Jensen lab), knowledge channel; confidence from 1 to 5
Aspect: BrendaTissueOBO

A cell of an epithelial malignancy of trophoblastic cells, formed by the abnormal proliferation of cuboidal and syncytial cells of the placental epithelium, without the production of chorionic villi. Almost all cases arise in the uterus, developing from hydatidiform mole, following abortion, or during normal pregnancy. The remainder occur in ectopic pregnancies and genital (ovarian and testicular) and extragenital teratomas.

Genes annotated directly: confidence 4, UniProtKB-RC (35):
ALPG, ARPC4, ARPC4-TTLL3, BYSL, CCDC120, CLPTM1, CNOT1, CTU2, CYP11A1, DEAF1, FAM110A, FBH1, FBXO31, FERMT2, FOCAD, HAUS1, HAUS4, HIF1A, HTATSF1, MAU2, MCM8, MICALL1, PDGFB, RADX, RTCB,
SFT2D1, SHC1, SIGMAR1, SLC1A5, SLC23A2, SLC35A5, SLC35E2A, SLC35E2B, XPO6, ZDHHC24

Identifier: BTO:0001576
